# NK T cell activation

Organism: Rattus norvegicus
Source: Gene Ontology annotations
Aspect: biological process
Evidence codes: IBA biological aspect of ancestor; ISO sequence orthology

The change in morphology and behavior of a mature or immature natural killer T cell resulting from exposure to a mitogen, cytokine, chemokine, cellular ligand, or an antigen for which it is specific.

Genes annotated directly (2):
- Clec4f (C-type lectin domain family 4, member F): acts upstream of or within, ISO
- Abcc1 (ATP binding cassette subfamily C member 1): acts upstream of or within, ISO

Genes annotated directly: involved in, IBA (8):
- Clec2h (C-type lectin domain family 2, member H)
- Clec2d2l1 (C-type lectin domain family 2 member D2 like 1)
- Clec2g (C-type lectin domain family 2, member G)
- Clec2d2l2 (C-type lectin domain family 2 member D2 like 2)
- Clec2d (C-type lectin domain family 2, member D)
- Clec2d2l3 (C-type lectin domain family 2 member D2 like 3)
- Clec2dl1 (C-type lectin domain family 2 member D-like 1)
- Clec2d2 (C-type lectin domain family 2 member D2)

Genes annotated directly: involved in, ISO (7):
- Ncr3lg1 (natural killer cell cytotoxicity receptor 3 ligand 1)
- Lgals5 (galectin 5)
- Klrb1 (killer cell lectin-like receptor subfamily B member 1)
- Ncr3 (natural cytotoxicity triggering receptor 3)
- Lck (LCK proto-oncogene, Src family tyrosine kinase)
- Cd44 (CD44 molecule)
- Bag6 (BAG cochaperone 6)

Further genes annotated to more specific terms (3):
- Elf4 (E74 like ETS transcription factor 4)
- Il15 (interleukin 15)
- Myc (MYC proto-oncogene, bHLH transcription factor)

Identifier: GO:0051132
Synonyms: natural killer T cell activation; natural T cell activation; NK T lymphocyte activation; NK T-cell activation; NK T-lymphocyte activation; NKT cell activation
Parent terms: is a alpha-beta T cell activation
Child terms with annotated genes: NK T cell proliferation (3)
